atresia
Homo sapiens, Harmonizome dataset GeneRIF Biological Term Annotations

Set type: biological term
Association: gene-biological term associations from literature-supported statements describing functions of genes
Measurement: association by literature curation

Genes (50):
ADD3, ADIPOQ, APOE, AZU1, BMP15, CCN2, CD14, CFC1, CFTR, CTNNB1, CXCL8, EFTUD2, FOXF1, GGT1, GLI2, GLI3, GSC, GSTM1, GSTP1, ICAM1, IFNG, IL18, IL32, IL33, IL4,
ITGA6, ITGAL, ITGB2, ITGB4, JAG1, KRT86, MAPK1, MMP7, MX1, OLR1, PLAGL1, PLEC, PROM1, RRAS, SELE, SHH, SOX2, SPP1, TGFB1, TIMP1, TSHZ1, TTC7A, VEGFA, WT1, XIAP
